Relations of Homo sapiens ZNF831 in curated interaction databases, through Pathway Commons

ZNF831 interacts with EZH2 (BioGRID) [PMID 27634302]; RNF123 (BioGRID) [PMID 29676528]; SUZ12 (BioGRID) [PMID 27634302]; VIRMA (BioGRID) [PMID 29507755].